GO term: cellular response to ATP
Species: Mus musculus
Database: Gene Ontology annotations
Description: Any process that results in a change in state or activity of a cell (in terms of movement, secretion, enzyme production, gene expression, etc.) as a result of an ATP (adenosine 5'-triphosphate) stimulus.
Identifier: GO:0071318
Synonyms: cellular response to adenosine 5'-triphosphate; cellular response to adenosine triphosphate
Parent terms: is a response to ATP; is a cellular response to nitrogen compound; is a cellular response to oxygen-containing compound
Aspect: biological process
Evidence codes: IDA direct assay; IEA electronic annotation; IMP mutant phenotype; ISO sequence orthology; ISS sequence or structural similarity

Genes annotated directly (15):
- Ccl2 (C-C motif chemokine ligand 2): involved in, IEA
- Top2b (topoisomerase (DNA) II beta): involved in, ISO; IEA
- Trpm4 (transient receptor potential cation channel, subfamily M, member 4): involved in, IDA PMID:29211714
- Cib2 (calcium and integrin binding family member 2): involved in, ISS; IEA; ISO
- Ryr3 (ryanodine receptor 3): involved in, ISS
- Trpv1 (transient receptor potential cation channel, subfamily V, member 1): involved in, ISS; ISO
- Sod1 (superoxide dismutase 1, soluble): involved in, IEA
- Ssh1 (slingshot protein phosphatase 1): acts upstream of or within, ISO PMID:19000834
- P2ry12 (purinergic receptor P2Y, G-protein coupled 12): involved in, IMP PMID:17115040; ISO
- Hsp90b1 (heat shock protein 90, beta (Grp94), member 1): acts upstream of or within, ISO PMID:19000834
- P2rx4 (purinergic receptor P2X, ligand-gated ion channel 4): involved in, ISS; ISO
- Abcc9 (ATP-binding cassette, sub-family C member 9): acts upstream of or within, IMP PMID:20935152; IDA PMID:24037327; IMP PMID:24037327
- P2rx3 (purinergic receptor P2X, ligand-gated ion channel, 3): involved in, ISS; ISO; IEA
- Ryr1 (ryanodine receptor 1, skeletal muscle): involved in, ISO
- Pdxp (pyridoxal (pyridoxine, vitamin B6) phosphatase): acts upstream of or within, ISO PMID:19000834
